Phenotype: increased airway responsiveness
Species: Mus musculus
Database: Mouse Genome Informatics, Mammalian Phenotype annotations of single-gene genotypes
Description: more easily provoked into bronchoconstriction in bronchial provocation tests
Identifier: MP:0001952
Synonyms: airway hyperresponsiveness
Parent terms: is a abnormal airway responsiveness

Genes whose perturbation gives this phenotype (24):
- Aqp5 (aquaporin 5): Aqp5<tm1Amn>/Aqp5<tm1Amn> PMID:11707570
- Ccr3 (C-C motif chemokine receptor 3): Ccr3<tm1Cge>/Ccr3<tm1Cge> PMID:11830666
- Exph5 (exophilin 5): Exph5<tm1Tiz>/Exph5<tm1Tiz> PMID:32240120
- Grk5 (G protein-coupled receptor kinase 5): Grk5<tm1Rjl>/Grk5<tm1Rjl> PMID:14565944
- Hc (hemolytic complement): Hc<0>/Hc<0> PMID:10973279
- Hlb102: Hlb102/?
- Hlb171: Hlb171/?
- Hlb173: Hlb173/?
- hlb414: hlb414/hlb414
- hlb454: hlb454/hlb454
- Icam2 (intercellular adhesion molecule 2): Icam2<tm1Jcgr>/Icam2<tm1Jcgr> PMID:10023766
- Ifng (interferon gamma): Ifng<tm1Ts>/Ifng<tm1Ts> PMID:9806748
- Il4ra (interleukin 4 receptor, alpha): Il4ra<tm1Tch>/Il4ra<tm1Tch> PMID:14557412; Il4ra<tm2Tch>/Il4ra<tm2Tch> PMID:19770271
- Itga9 (integrin alpha 9): Itga9<tm1Des>/Itga9<+> PMID:22772469
- Lamp3 (lysosomal-associated membrane protein 3): Lamp3<em1Damme>/Lamp3<em1Damme> PMID:34161347
- Lpar2 (lysophosphatidic acid receptor 2): Lpar2<tm1Dgen>/Lpar2<tm1Dgen> PMID:22427635
- Runx3 (runt related transcription factor 3): Runx3<tm1Yg>/Runx3<tm1Yg> PMID:16027362
- Spred1 (sprouty protein with EVH-1 domain 1, related sequence): Spred1<tm1Hiin>/Spred1<tm1Hiin> PMID:15630138
- Sstr4 (somatostatin receptor 4): Sstr4<tm1Szo>/Sstr4<tm1Szo> PMID:19622729
- Stard7 (StAR related lipid transfer domain containing 7): Stard7<tm1a(EUCOMM)Wtsi>/Stard7<+> PMID:25980009
- Tacr1 (tachykinin receptor 1): Tacr1<tm1Sph>/Tacr1<tm1Sph> PMID:15208590
- Tbx21 (T-box 21): Tbx21<tm1Glm>/Tbx21<tm1Glm> PMID:11786643; Tbx21<tm1Glm>/Tbx21<+> PMID:11786643
- Ticam1 (TIR domain containing adaptor molecule 1): Ticam1<Lps2>/Ticam1<Lps2> PMID:26015500
- Zfp35 (zinc finger protein 35): Zfp35<tm1Naka>/Zfp35<tm1Naka> PMID:19783676
